Organism: Homo sapiens
Source: Harmonizome dataset DepMap CRISPR Gene Dependency
Set type: cell line
Association: gene-cell line associations by sensitivity of cell line to gene knockdown
Measurement: relative cell proliferation

Genes (2757):
TBC1D7, ZNF385D, TMPRSS15, CHCT1, MICAL1, AGMO, KIAA1755, CEP83, CD300LF, IL1RAPL1, ELSPBP1, PXT1, KIF19, LMX1B, CFAP161, CRYBG1, UTS2B, KCNMB3, C1GALT1C1, EPHA6, FBXO30, RUNDC3B, CREBZF, MAGED2, SLA2,
ATP5MC3, SERPINA10, OFD1, C10orf120, DNAJB4, CDH7, CD300LD, SCGB1A1, ZNF140, NR3C2, C1orf185, ZP2, CCDC42, SPIRE1, SOX13, TET2, PRR4, PRMT8, PLD3, TNFAIP1, TLE5, ZNF43, IL11RA, FAM13B, CRACR2A,
RNF170, FASTKD2, SLCO4C1, VPS13B, PLAAT2, BTG2, SPATA7, ERN1, TMEM65, FOXJ3, SLC10A6, SLC26A8, SCGB2A2, STK26, DENND1B, LRRTM4, NREP, CETN3, PRDM6, FMO5, KBTBD12, MLN, ATP6V1G3, ZRANB1, NFX1,
ZNF510, OGN, MGAT4C, PABIR2, LHFPL4, DCK, TMEM125, AP1S2, MAGOHB, C11orf58, TOP2B, TTC21A, N4BP2L2, SLC23A2, ZFP82, TOB1, ZMYND12, POGLUT3, CHRM1, FHL3, ZFP30, PADI1, PMCH, CALB1, NNAT,
SPAG6, TTC29, ZNF664, TEX15, DHRS7C, RNASEL, HMG20B, ERLIN1, ZNF408, PCDHGB7, DNAI4, TFAP2B, CROT, SPDEF, LIPH, ESR1, ZNF214, SLC25A31, MAPK13, HTR2C, CMPK2, KANSL1L, ZMAT4, TEX38, ITFG1,
SPINK13, DRD1, QSOX1, DUSP16, CFL2, ENPEP, TRIM6, KCTD1, ZDHHC4, ANKMY1, RBBP8NL, GIN1, SERINC2, CD300C, ZNF250, RGS1, DNAJC15, TANC2, UPP2, ARHGAP32, EXD1, TMC1, IFNA6, MELK, KCNH7,
FYTTD1, ADPRM, EVPL, ZC3H12C, DTX4, NKAIN4, PRKN, RERGL, GAREM1, CAMK2A, ZNF703, CLEC1B, ACP6, ZNF232, C11orf42, LAMP1, CD72, TMEM170B, FNBP1, ADGRG2, CLMN, B9D2, FSD2, TIAM1, SH3D19,
PCDHB10, RNF182, HAVCR1, HMOX1, JADE3, ENPP3, RNF175, KLKB1, NCF4, ZFP2, RNPEP, TMEM94, PPP3R1, TBC1D22B, C14orf93, MSANTD4, DEPDC4, UGT1A9, PIDD1, MAGEE1, TMEM31, PCSK2, CD69, TEDDM1, ARMC2,
CYP4A22, USH1C, TCP11, ANKRD30B, ORM2, CARD18, CPA3, CCDC112, EFNA5, NPAS3, MRGPRX1, TACR3, CFAP73, DNAJB5, SSMEM1, PTBP3, DSC3, CLPSL1, TBL1X, MID1, MSMB, RHOU, TMEM179B, IRGM, MTRES1,
PRTN3, ZNF385B, LAMP5, BRINP3, BBS2, MSMP, GPR19, TAL2, CAPZA2, IL17F, AUH, C6orf52, UBAC2, DSCAML1, SPOCK1, SIRPD, LMO4, CD40LG, AKAP3, PRR12, ZNF16, MOSPD2, OTUD4, TM4SF20, HCRTR2,
KRTAP24-1, EPHX1, CASKIN2, SENP7, RGL4, KLK2, AADACL2, SSBP2, ZNF101, ATP6V0A4, DIRAS1, KDM3B, PRKG2, GSTA3, NKX2-8, KIAA1210, AS3MT, GABRE, GABARAPL1, SH2D7, NEUROD6, FSTL5, NUDT7, BCL2L2, MINDY3,
PI16, NCOR2, ESRP2, DEFB125, FBXW2, KLRB1, CHST9, FAM221B, E2F7, SLC6A11, CLEC4D, COL9A2, TP53INP1, VTN, CFHR2, IFI44L, TACC1, HMGB2, ZNF14, TMEM217, ZNF607, LYZL4, GLP2R, GLIPR2, SUSD1,
ACP5, FGF23, BPIFB3, EHD3, VAMP3, C19orf73, TEX26, NPY2R, SLC26A3, TALDO1, DUSP2, LRRC31, PLPBP, CLPSL2, BRMS1L, FGF14, VEGFD, PRDM13, SESTD1, TAF1L, KCNU1, IRX5, CAPN6, CSPP1, BEX1,
GPR6, SAYSD1, KDM5B, RNF24, FAM9A, TBX5, TMEM168, ZNF771, MAP1LC3B2, DZIP3, ACSF3, CCL3, CHRM5, ACCSL, TFF1, TXNIP, IDNK, ZNF99, KCNN2, ANKRD22, ANK3, CYP4F3, DENND2B, RAD23B, COL19A1,
C8orf34, TMEM43, C5, FBXW7, SPATA31E1, MIF4GD, RGSL1, GABARAPL2, PLA2G5, AKT1, OXCT1, CLEC6A, PTPRJ, ZNF600, SYT16, ARL8A, MB21D2, DNAAF1, TCAP, PHF24, POSTN, NADK, CIRBP, SLC3A1, FAM151B,
C2CD5, MYBPH, MORN3, LAPTM5, CCL19, POLR3G, CRHBP, PDC, C12orf60, BSPRY, DCDC2, IL40, GPR171, STK38, ZNF775, AZIN1, POTEC, RABL3, PKD2L2, MICA, TOR1AIP1, SUSD5, GSE1, UGT1A5, ZKSCAN4,
IER5, RCHY1, TEX36, CCDC191, PLD5, BCAP29, TMEM236, MSL2, NT5DC3, ZNF800, HEBP1, SAMD3, ERICH3, HELZ, BTBD16, KDELR3, RELL1, CCDC122, CEP104, OASL, ASGR2, ZNF432, NPR2, CFAP184, BBX,
CYP4Z1, MTRF1, RAP1GAP2, ZNF517, PANK1, IL22, PALS2, RSPO3, FBXL22, CBX4, KNSTRN, TRPC5, INSM2, HBP1, SDHAF3, ZNF527, CLDN8, MLYCD, ADGRB2, CAPSL, TMEM35B, CACNG6, LIMD1, TUBAL3, PM20D2,
RNF2, CFHR3, HSD17B14, SPMIP10, PXMP4, ART4, MAPK7, SPTSSB, DOP1A, HACD4, PDZRN3, TMEM37, APAF1, ZFHX2, M6PR, ACOT11, GFOD1, FOXD2, PHF20, CPSF4L, GLT6D1, HAGHL, ARSL, HCN4, DCDC1,
CC2D1A, RECK, AGPAT4, WWC2, CEACAM1, PRSS8, SLC7A7, CACNG5, H4C6, SMIM14, ZNF83, MAP2K5, TIGAR, ITGB6, FAM204A, TRPC4AP, SIGMAR1, ABHD5, LMO1, RREB1, TCFL5, HTR1D, DMWD, NCK1, PCDHB6,
HPS4, CCDC54, RGR, TTYH2, CDK17, DLAT, RHBDF2, SFT2D1, CYP2C18, LRG1, CXCL10, NANP, AIPL1, ANO5, MYL2, DGKH, CD209, PGLYRP1, ZNF23, ZNF136, KCNK16, LALBA, LCT, ZFYVE1, CD96,
ATRNL1, TRIM15, ANKRD61, OXER1, KPLCE, RASAL1, TAS2R4, PZP, RAD54B, PLEKHA6, KIF13A, RNF121, TDO2, RIGI, GAS2L1, RBL1, GNG12, BACE1, SLC35D4, FAM43A, DYNLT5, DHCR24, LGI1, APOC2, LRRIQ3,
GRHL3, SCLT1, C1orf21, HSD17B2, AK8, PTCD2, SERPINA9, TBX3, DIO3, MINAR1, C11orf21, LNX2, CHRNA5, CRISP3, AOPEP, HINT3, SLC17A8, DCAF16, PCDHGA8, TSPO2, RAPGEF4, NUFIP2, MTMR14, DNTT, PHF8,
F10, INAVA, GOLT1A, PLEKHM2, HADH, PCDHGA3, GASK1A, CXorf65, MORC4, TTC9C, IRF9, CXXC4, SERPINI2, PLEKHS1, CUL9, PAK3, MAP9, MAPKAPK2, ZBTB40, TFPI, PKNOX2, ARL14EP, ARFGAP3, ZNF728, CCDC167,
DOC2A, PRDM11, CCNE2, CSF1R, BAMBI, WSB2, ZNF362, NAAA, IFT52, PRPSAP1, TMLHE, IQCH, ZNF311, C1orf198, APOL3, ACTL10, C5AR2, GALNT9, BTBD17, P2RY12, F2RL2, DAB1, ASIC5, ATP2A1, SMIM5,
COL12A1, IKZF5, UBE2Q2, CRYZ, METTL22, HDHD2, PLCL2, RILPL1, LYLDT1, SCGB2A1, SVEP1, PIGA, EDEM3, NHERF2, CCL23, ATG3, MTPN, ERMARD, STRBP, PGAP6, SMCO1, LCNL1, CIMAP1B, JOSD1, THYN1,
ATP10B, TMEM91, KRTAP26-1, TRO, NFE2L1, UBE2E1, ARSF, MSX2, ABTB3, MYO3A, CFAP100, PNMT, JRKL, RNF113B, MFSD8, CCL27, GNG13, DRD4, RAB4A, MON1B, INHA, CES5A, AANAT, ZMYM6, HOXC8,
CHRNB4, UGT2B15, SHCBP1L, RPUSD1, NDEL1, SUN2, NUGGC, CLEC12B, ATXN3, NMS, DEDD2, GATM, TMPRSS11D, CYP17A1, ATXN1L, MDGA2, FKBP3, ZNF878, SYNRG, ATOSA, POGK, MID2, RGS16, FOXA1, HERPUD2,
MAGEE2, EEF1AKMT2, MFSD2A, LDAF1, P3H2, TPBG, SSUH2, SAMHD1, HBS1L, CRY2, SPATA4, DPYSL4, RAB5IF, WEE2, CKAP2L, TIGD3, JMJD4, BCKDHB, BSCL2, SEMG2, ITPRIPL2, EMC9, CEP350, ENTPD2, BLMH,
YTHDF1, ELAC1, TTC23L, CALU, NEFH, C1orf210, USF2, TMEM255A, USP12, SDS, CABLES1, IL12RB2, SRPK1, DPPA4, EXO5, METTL21C, DMBT1, VWA8, ZPLD1, CSK, AVPR1B, ZNF37A, NEK7, REM2, SLC35B3,
FAM163A, NSUN7, TMEM176B, ALKBH6, MARCKSL1, DRC1, SFMBT1, OPA3, RTP4, MDGA1, NCAM2, NFAT5, DHRS7, ZNF783, TMEM51, LRRC55, LSMEM1, IHO1, ITLN1, PRDM4, GDAP2, DNAJB9, CNOT6L, SCAND1, UCKL1,
GALNT7, ANTXR2, PACSIN2, BPIFA3, GATA3, RND3, SCYL2, CCL2, ARL6, SNX3, TMEM253, WSB1, ART1, OCSTAMP, RHOD, DECR1, ZBTB26, P2RY1, CFAP126, GUCY2F, CDC42BPA, TMEM244, GFRA2, ZNF253, CYP26C1,
ZCCHC4, NOX5, TREML4, GNAL, MNT, SLC51B, CHIC2, ZNF846, ODC1, HRCT1, GPRC5C, PIGK, ZNF768, ZNF726, PRKAB1, PXDNL, CFAP44, FAM153A, HBQ1, CNPPD1, ITPKC, MBNL2, CBLN1, ZNF470, ZBTB49,
MAGED1, DDX60, TJP2, SH3BGRL2, NAP1L3, SDR39U1, CASS4, METTL26, HTRA1, B3GALT1, AFMID, RABGAP1, RANBP9, OXCT2, LRRN3, SMIM12, MIXL1, PPM1A, ADPGK, SLC35F6, PDGFB, RGS9, MRGPRD, IL20RB, PDGFA,
YIF1A, RPS6KA5, NLRP14, OLFML2A, TIGD7, CCIN, MIEN1, NEFM, CCN1, HCFC2, FLRT1, ALDH5A1, HDX, RNF32, SDCCAG8, SACK1D, PRR16, PNLIP, OTOG, CBLN4, ADGRG4, MAGEB16, GHRH, CAP2, ZNF227,
BCKDHA, ADAMTS6, GPX5, GRHL2, AMPD3, ABHD3, LRTM2, UGGT2, HLA-F, SYCE1, KDM5C, DUSP7, NARF, TAS2R42, PRSS16, BLTP3A, NLK, DNAI2, MFGE8, TAS2R41, DNAJC5B, SMPDL3B, ZNF286A, MAGEB18, EPHB3,
PRRC1, GJD2, MYH6, SH2B3, FBXO22, COX8A, MYH3, CAV3, MFAP2, DUSP14, SCHIP1, GUCY2D, VAMP8, PUS7, GAL, C11orf86, KCNJ15, POC5, CARMIL3, SLC35E4, FADS6, CEBPE, LYRM1, MRGPRX4, DSC1,
CPS1, MMP28, NUP62CL, CHST15, ABCB4, STMND1, GFRA4, ACRBP, SIX1, TFF3, C1orf141, PFKFB1, PCDHA5, RTP3, SEPHS1, FMC1, TMC8, FCN1, KNCN, KIF17, CCNY, SGSM1, PDZD4, ENO3, SLC22A2,
KRT84, POPDC3, TNK1, TCEANC, RCCD1, NME3, RERE, ACADS, LHX4, INPP5B, CPNE6, SPACA7, APH1B, TEKT1, ISLR, AGBL1, ZNF707, PRKG1, BOLL, CHRM4, FAXC, TMEM40, LURAP1, FRK, KCNJ14,
CD160, CRABP1, SHTN1, ADAMTS19, PRKX, ZNF616, ZNF704, CMA1, SLC43A3, ZNF280D, IL5, TMBIM1, VAV2, ERBB3, SLC44A1, SMDT1, GOPC, COX7A1, BRPF3, MBOAT1, TRPV5, SH2D1A, RASGEF1B, TNK2, WNT8B,
EPHX2, DNMT3L, ZNF318, PSCA, MFN1, PCGF3, GARNL3, PPP2R5A, OSBPL11, EBAG9, AP5B1, ATP6V1G2, CCDC83, SPECC1L, SLC2A5, ZCCHC12, IGSF10, FARP2, VIT, NUDT3, ACRV1, C20orf144, ARRDC4, YIPF7, FTO,
APOL1, TMTC3, IRX1, MUTYH, AJUBA, ARHGAP28, IRGQ, PGRMC1, PLPPR1, ISLR2, TRIB2, SHISA4, AHI1, CRYBA4, JPH2, TRMT2A, CCDC33, FBXL6, TPRN, OSGIN1, PPP1R12B, DACT2, GLRA3, RPA4, RAB11FIP2,
TRIM10, USH1G, CDKL2, FGF9, ZYG11B, CCDC117, ADAM22, METTL23, PHAF1, KCTD13, MUC16, PFKFB2, CEL, PHF6, CALHM2, CDK5R1, TMEM17, AGO4, ZDHHC6, CPXM1, ARHGDIG, FIGLA, TYROBP, ABCC11, MMP1,
SLC16A9, CCL21, SAXO5, MAPK8IP3, ZNF416, CISD2, SCARF2, MCF2L, SP140L, PACSIN1, FBF1, ATOSB, MYO3B, ZNF7, RAD21L1, SULT2B1, UNC13B, ADAP1, GRIN2C, FOXN3, LOXHD1, TRIM22, CBR1, CEMP1, SCN2B,
CAMK2N1, ST8SIA1, CNPY3, TCEAL9, VAT1L, TAS2R39, MAP4K1, GCNA, PTGDR2, KIR3DL3, CDCA7, PLCH2, CDC50B, GALT, ACSS2, EHD1, C3, NUDT15, LYSMD4, NFKBID, SEL1L, SLC35F1, LGALS2, MAP3K10, GGA3,
CLVS2, FAM24A, CRYM, RBMS1, PSG11, ZNF860, CFAP141, LGR6, ZNF737, MAGEB17, LAMC3, SUSD2, SERPINB7, WNT8A, PRRC2B, MICAL2, PAQR3, NKX1-2, GPR4, NLRP5, DTD2, PEX11G, INKA1, C1orf174, IYD,
PPP1R3B, GCA, LILRA4, RSBN1, RAB3D, HACE1, PTH1R, RAD51AP2, LCOR, NTSR1, KCNIP4, DEFB124, KLF4, GSTK1, EPN2, GUCY1B1, SYAP1, SPEM1, DMRTA2, RNF141, NOX4, LORICRIN, TMUB1, TMED3, CTSK,
ZNF785, ACO1, ZNF76, SACK1B, CALB2, FUT2, PIH1D2, PRMT9, SLC5A2, STX2, PYGB, ARHGEF37, PPP1R3E, CACNG2, IL33, BOD1L1, CLCN6, TMEM235, PATZ1, GRID2, SLC30A6, ERP29, DNAAF11, BROX, HMX3,
TENM3, CCNF, UTS2, ACTR3B, CSAG1, CYBC1, ZNF133, CNBD1, NIBAN2, SI, UVRAG, GPR137C, SLC13A5, ZNF12, PNPLA1, ETNK2, PWWP2B, SPAG7, CYP11B1, KIAA1671, BLCAP, AP1G2, PLAUR, SYTL5, ZFAND3,
ZFYVE16, AKR1A1, SERPINB12, TMEM145, ABHD15, ACTRT1, JPT1, REC8, QRICH1, FGD5, ITIH6, TOR1AIP2, KSR2, GLRB, ZNRF1, CD164, CMYA5, ACOT6, WDSUB1, TMEM233, UNC13D, HPGD, HACD1, TTPAL, MAPK4,
ATP2B2, RNASE11, ACTN4, PVALB, CUEDC1, LGR5, APOD, TRIM24, APLN, ZNF471, PSKH1, TRIB1, EPYC, ATP7B, GABRA1, GML, SORD, ESX1, CBX6, TEX44, OAS1, REXO4, MS4A6E, ANKRD10, FAM161B,
FTL, SLC22A3, NUPR1, ADGRA2, CXCR4, IL20RA, PSG9, ARID4B, SLC47A1, ARHGEF40, TAS2R3, GPRC5B, ARHGAP15, BRME1, KLRC3, FGF3, CTSW, OMD, DHRS1, ADAD2, OTUB1, CREB3L2, LGALS1, CXorf66, NTHL1,
RORB, USP53, TTYH3, ATP10A, IL4, STK32A, SULT1A2, IL10RB, KLHL14, PPP1R9A, ENTPD7, NELL2, LIN9, UAP1L1, PRKAB2, PIP, NCALD, PFN3, KNDC1, TECTB, LAMTOR5, MALT1, SSH2, ZDHHC7, NME7,
CIDEB, ZNF157, XAGE2, VSNL1, TRIM23, CELA1, SLC9A7, LINGO1, CYP4F22, GKAP1, BCL9L, SMPDL3A, MIA, PLEKHH2, RORC, RLIG1, CEP250, PCDHGC5, SBF2, CFAP47, ADAMTS17, ZBTB48, GRK7, ZFAT, BARX1,
ADRB3, SLC38A4, CORT, CATSPERH, KLF2, SPTLC3, IGSF1, CACNG3, ATP1B2, CDK16, EMX1, RAB11B, COX7A2L, TINAGL1, PIGZ, LTB4R, MTHFR, TTC9B, GBX2, GIT1, PTPRN, HSDL1, ZNF219, KCNT1, ERCC6,
ZNF337, STC2, ACCS, VNN1, TRIM40, PIERCE1, ATF2, ASPHD1, MYBPC2, FAM177B, ACBD6, ITGB3BP, CAST, ABCB11, GCAT, GLP1R, EGFL7, WDR31, MPST, LONRF2, H4C16, PCDHB5, SPARC, DNAJA4, PPM1E,
C9, CFAP53, AHNAK, TACSTD2, TM7SF2, CMC2, TMEM74, ATP10D, CLSTN2, SPATA32, STRADA, GSAP, CDK2AP2, CDCA7L, YOD1, BTBD9, PLPPR4, BIRC3, ILKAP, GPR34, KLHL21, CCDC88C, VSIG10, CA9, ADCY7,
PABIR3, MTMR10, GPNMB, CCDC68, DUSP22, SERPINA7, RBL2, MTX3, ORM1, IFI35, REN, ZNF41, LRP3, MGST3, HAS3, STX12, SMYD5, WDFY4, RING1, RAB27A, FAN1, AMDHD2, LONP2, MCMDC2, PPIC,
CPE, ZNF557, DNAH9, UCN3, ACSM3, ADAM15, HPCAL1, LAP3, AMMECR1, AGBL4, TRPC4, PRODH, PARP12, CFHR1, UBE2B, ZNF562, CFAP107, ADGRA1, SLC9B2, GATA6, TGOLN2, TUSC2, FHIT, RAB9A, KRT76,
PADI2, CYTIP, FGG, GNAI2, FLCN, NAA38, KCNA4, TIMM21, RAD18, TNFRSF10D, ANXA13, SCARF1, SPINK5, ARL6IP5, LAMC1, PPEF1, PLEKHG7, CRISP2, TAOK1, MDP1, OTUD6A, PITX2, LTN1, LRRFIP2, CPAP,
TMEM106B, HIP1R, PROSER1, LPAR4, SUN5, LYPD5, PAEP, APPL2, DPP8, MAP2K6, CLYBL, PEPD, LCORL, PAQR7, TEX13B, RER1, CRMP1, RAB37, CDO1, NR2E1, TRAF4, XIRP1, ADCY2, CNEP1R1, CWH43,
CLEC2A, DRAM1, IL1A, FRMPD4, RTP1, CD5L, DTX3L, PIAS4, KRTAP6-1, SYNDIG1, GNRHR, TSHR, ATF7IP2, ALDH3A1, HYDIN, ANO1, MUCL3, LHFPL5, IFRD1, ZNF669, F11, RABEP2, FASTK, CLBA1, FRMD5,
ARHGAP25, TRAT1, ATG2B, CLPP, HCLS1, PLSCR2, TMEM115, FGGY, HDIP1, ZNF559, ZG16, ZMIZ1, TPRA1, KRT37, GUCY1A1, ASB10, L3MBTL4, GRAMD1B, TCERG1L, AMPD1, CREB1, ENTPD1, GNL1, CARNS1, DLX2,
VTI1A, SLC5A9, CILP2, LRFN4, ARSJ, SRCIN1, ADGRB3, COBLL1, KLF15, PLAGL2, MTMR11, RAB24, SNX10, SPSB3, PCDHB13, ZNF234, CTXN3, STAMBPL1, RBP7, TCF24, KIF24, TMEM35A, RAB11FIP5, PLXNC1, XAGE5,
MAGEC2, SH3BP2, NCEH1, ATL3, NPL, ZC3H11D, SPDYE4, ZNF544, HSBP1L1, TMEM42, KCNIP3, NMRK2, IL33R, NDFIP1, RIPPLY3, MMRN1, ZNF850, F13B, KLF9, PITPNM1, GAD1, RBM41, NEIL1, S100A13, CAPN13,
APH1A, PIGG, TRIM47, ASB14, VAMP2, FAM184B, SLC6A12, ANKRD18A, TAS1R1, FZD8, CNTN4, BIRC2, SLC22A9, ATPAF1, SMIM29, SMIM2, C10orf90, PDZD8, HERC5, SCGB1D4, NOS2, FAH, HBEGF, SCUBE2, FABP4,
MUC4, ZPBP2, AGA, NHLH2, CEP57L1, PKHD1L1, MFNG, GRM6, KLHDC7A, CIDEA, FGD2, MACF1, TMEM131, ALDH7A1, TCAIM, LRRC26, MCFD2, SCMH1, CABP4, TUBA4A, NRSN1, CERT1, PCSK9, ARSG, NFYA,
KCNJ3, ADAP2, CA12, IWS1, RAP2C, CST9, HBZ, HLA-C, TFAP2D, TMEM207, SLC34A1, TCF21, NTN3, CELA3B, HLA-A, SCAF1, MYPOP, LACTB, MAGI2, WAPL, SERPINH1, HIRIP3, ZNF33B, B4GALNT4, AP4S1,
ACADL, FOSB, AOC1, GBP3, MEGF10, ATP11C, IL5RA, WNK3, KCTD19, TOX3, TCEA3, ZNF672, MKX, TRIM14, SLC26A11, NPHP4, CHL1, MYL1, MIA2, GDA, DYRK3, ITPR3, PSMB11, NUP210, SNX25,
LIN54, NR1H3, MINDY1, FMO2, CCDC125, LLGL2, CFAP251, GZMH, SDSL, NXF3, NCBP3, ST3GAL3, NDST4, ADH7, MMP3, PROKR2, SPRED1, SPMAP2L, B2M, PCDHGB4, PLAAT3, RNF128, JAKMIP3, TRPC1, ALDH9A1,
PIP5KL1, NKX6-1, CHRNA3, SCN1A, STXBP6, IL17RA, RXFP1, SMOC2, NKAPL, KLHDC4, YIPF3, AMBRA1, OSTN, MAGEB1, BPIFB6, LBX2, AACS, CFAP97D1, CYLD, HEATR5B, GALR2, ZNF675, CPLX3, FCAMR, B3GALNT2,
ADCK2, ZNF121, S100A1, BORCS5, SNX20, RTN4, RTL4, LDB1, B3GNT4, TRIML2, GPX7, OSTF1, PLSCR4, GRIK3, YIPF1, LRMDA, DOCK4, SHBG, DEFB116, TAS1R2, ERBB2, FAM120B, CNGA3, NMU, GMFG,
ORMDL2, MKS1, CREB3L3, STEAP4, TMEM108, KIT, FOXK1, CD70, TTLL7, USF3, PRSS58, EPB41L1, TGFB1, PLA2G15, ZNF576, MRAP, HOMEZ, PDS5B, NDRG2, APBB2, SAR1B, VCPIP1, TYW2, C8A, RNF13,
GPR85, TOGARAM2, NTN5, HIVEP2, CXCL1, ZBTB3, BPIFA1, PIP5K1C, ANKHD1, CYP11B2, NUMB, RFC1, CMTM1, RHOXF1, C7, STARD13, ZXDA, H3-3B, P2RY14, PLCL1, HES4, P2RX7, CRYBA2, TAF11, LMOD2,
CORO2A, LOXL1, KCNT2, LYPD4, PDE3B, UBR3, CUL7, CABP5, TMEM106C, NAALADL2, SCN7A, SPATA33, RNLS, CLN6, ZNF654, KIF3A, ESRP1, SPOPL, ELOVL2, CFAP45, CLPX, CEP78, ELL3, ECI1, CCDC24,
B9D1, C12orf57, CXCL8, RGL3, FKBP5, ARL11, PDE6B, PPP2R5B, DNAJC19, PDCD1, PIKFYVE, TNFRSF11A, RHPN2, CHEK2, BST2, CCDC15, RANGRF, PDPN, BAAT, APOBEC3A, TRHR, ADAM23, ZNF420, BBS9, SAXO1,
VAMP7, PGAP3, CPO, PODN, ACSM2A, EVA1B, ZNF112, GLUD2, MTMR4, TSPAN31, CFAP299, CLIC2, RPS6KB2, C19orf33, UBE2O, RBP1, PPP2R2C, RET, RFLNA, DNPH1, NR1D1, ST6GAL1, KCNQ5, PEX6, TTLL2,
CHRNB3, TAS2R38, PRKAG3, CD27, TCN2, PCDH15, MYH2, ENGASE, CEACAM5, TRIM39, MCU, CD83, SPTBN5, CSNK1G2, C9orf153, DIDO1, FREY1, GIMAP6, PAGE5, HECA, CD82, FAM170B, METTL25, SH2B1, PIGT,
ERI2, MT3, DAPP1, VWA5A, FAM222B, CRLF3, ZNF786, SLC6A20, CCL8, GPX3, SLC66A3, PLP1, ST6GALNAC4, FYCO1, UPRT, KLRF2, LYRM7, GAL3ST2, PTH2, FRMD7, MYBPC1, EFHD1, CYP2A7, MYO1D, TRIM9,
MAPK8IP1, CBLL1, FRS3, MYDGF, APOL6, FBXO4, NDUFB2, TPCN2, SYCP2, KMT2B, RIN1, RB1, SMTN, SETD7, SACK1C, CD38, ADH4, PLPP7, KLRG1, FDXACB1, PDZK1, TOX2, BLOC1S6, ACOT7, EBF3,
FUT4, LINS1, RNF144B, TMTC4, NBPF3, TBX22, MAPK15, NEUROG3, ACAP2, RAB26, BEST4, IRX6, HRC, PRSS1, PDK1, HIVEP1, BHMT, SOS2, LBX1, SGSH, FGF19, HCAR2, AGO1, BEND2, CX3CL1,
CEP295, ADRA1B, PROCA1, SMARCC2, SPAG16, TPGS2, SEMA6B, CITED4, MPHOSPH9, PRR35, PIP5K1B, ENDOG, FERD3L, ANKS1A, LDB2, DERL3, NLRX1, RBM46, PTPN5, IRX3, HEXA, SLC22A16, RSBN1L, ZNF304, THUMPD3,
SEMA3E, UBE2R2, GALNTL5, FBH1, B3GNT9, KCNIP1, SELE, PER1, TRAM1, SAC3D1, BTBD1, GAP43, IDO1, HPS3, GABRR1, ACY1, P4HB, ZNF146, MCM9, PIGS, VSTM2B, AMN1, ZNF26, NANOS2, UNC5CL,
FAM174A, DTNBP1, PIGB, VASH1, VSIR, CCNI2, GPR149, ANTKMT, ZCCHC24, KEAP1, DCAF11, GNRH1, BMP6, SPP2, SFRP5, RGS8, GNPTAB, TMEM200A, NAXE, EID2B, THAP3, KCNK10, FAM187B, DNALI1, ZNF398,
USP44, KCTD2, UBE2Z, SPTBN2, SLC13A4, IL31, DLGAP3, CLCA1, STRN3, FAM131B, METRNL, PGLYRP3, LRRC34, ALDOC, GID4, TRIM65, LARP6, SEC62, PDCD4, CD300A, H3C10, ZP1, NR4A1, HEXD, WHAMM,
DBH, SIK2, ARPC5L, MYH8, LHFPL2, ANXA1, WNT2, LHB, RNF133, SPATA6, THSD1, STON1, FAM47A, C5orf15, SPMIP8, CDYL2, MYL10, EOGT, SEC14L6, PPY, TMEM154, NOVA1, COP1, SERPINE2, HPN,
ZNF267, MTCH1, SDC3, SMG8, PACSIN3, ARAP3, PRL, SYDE1, ZDHHC19, NEDD9, CREB3, NAA16, AADACL3, NEDD4, SMCO3, EDN2, MTSS2, CTRC, SAMD4B, SNX27, TCF23, MFSD11, METTL6, PID1, SAMD15,
YBX3, LCN8, RSRP1, ADTRP, CHTOP, KCNA1, HECTD1, ENDOV, CATSPERB, OLFM2, SCN4B, ATP4A, DEF8, THADA, PDCL2, FRAS1, PATE4, H2BC1, ARAP1, WRNIP1, MIB1, PLEKHA1, AKNA, C6orf62, PCYOX1,
NUAK1, FAM117B, KRT74, SLC28A2, ERCC8, C18orf63, ALDH4A1, CCR8, MYOM1, RAVER2, LYRM9, TST, TSEN15, PGLYRP2, VWC2L, NXN, PLEKHA7, MEX3A, GALNT12, EML1, UVSSA, ITGAM, THBS2, PATE1, GNAS,
NOSTRIN, KIF1C, CD248, NSG1, KCTD4, CCDC177, TM2D2, ST8SIA2, CHIT1, KLF14, RHOF, HES1, ABCB8, FAM24B, PLEKHM1, PDHB, FAM110A, STAC, PJVK, ATXN7L1, ZFP36, NDRG4, PEF1, CCER1, ANKAR,
CDC42SE2, DUS1L, BFSP1, GPR155, PRSS12, CBS, PSD, SSR4, CBLN3, GFY, HHATL, POMT2, LRRC40, REPS1, A2M, POU4F2, BANK1, GRIK5, SELENOP, TM9SF4, NPS, UQCC5, NAPB, N4BP2L1, VMAC,
AKAP14, RMND5B, FAM3D, KLHL3, UNC79, IZUMO2, CCNO, KIF12, TMEM100, CC2D2A, FABP3, ANKK1, DNAJC18, H4C7, KATNIP, TSPAN15, GRB10, GPR143, IFT56, NMNAT1, PDILT, PAN3, LMCD1, LDLRAD3, RNASE1,
STK40, FRZB, NAPEPLD, HOXC13, RASD1, SARAF, HOXA2, KLHL41, NDRG1, ZBTB2, PRCC, PRKAG1, FADD, MCTP2, DOK5, FNDC1, KRTAP1-1, LEPROTL1, RRAGB, TMPRSS11B, IL17RB, ERLN, PLEKHG1, KRT10, PDE6D,
BRDT, STARD5, TRIM36, TMEM50A, ACAD8, LPAR6, SWT1, BSX, SLC18A2, AMELX, BOLA1, SLC12A6, MSC, ZFP14, TMEM231, NRG2, SPHK1, IQGAP1, RGS6, BMP1, XIRP2, VWCE, NCKAP5L, KCNQ4, SLC17A3,
PRSS37, KCNK1, FARP1, SIRPB1, SYNJ1, RANBP10, SPNS2, SGCA, BRAP, TAS2R60, TSSK4, PRDM7, CITED1, PCDHB15, IQCF5, CEACAM8, C19orf25, COL4A5, HEG1, CDH19, HMGN3, AEBP2, AP5M1, GP5, TBC1D32,
CCDC39, ETNPPL, FBXO36, C10orf88, ZFPL1, DES, PACRG, CA4, CTXN2, CCKBR, UBL3, TMEM215, NOG, APOBR, TMEM45B, ALKBH1, MXRA7, TMEM50B, ID3, MESP1, LRCH2, MMEL1, RAB30, FNDC5, UBA6,
AMPH, FBXO44, UBXN7, AP1M2, ANGPTL2, MAEA, PDLIM3, SLC7A3, TXNDC8, TCN1, MAOB, ZNF831, METRN, CACNA1H, FOXL1, ANKRD50, PDE1B, MTCL2, OCEL1, BLOC1S2, ZFX, UPK1A, FLRT2, KCNQ1, CYGB,
PCDHGA7, RDH16, RNF157, IL10, GMPR2, ODAD3, CDH20, IGSF23, TBC1D16, SAP130, PET100, GID8, FAM117A, GRM7, KCNJ5, TRAF5, MXD3, IL17RD, NMB, LAT, CREB3L1, LY6H, MAEL, CDC34, CADM4,
MAZ, ASB9, LRRC61, C12orf56, PREX1, SPATA12, NTRK2, SLC68A1, GMEB2, ALDOB, SLC13A2, GRXCR1, SZT2, IFFO2, KLC4, GALNT10, CYB5R5, TLE3, BNIPL, AJAP1, C1orf53, SLC41A2, AKAP7, DCHS2, PIGF,
PDE3A, MROH6, USP22, PLPPR3, MCAM, KLHL2, CFAP52, SHISAL2B, PIAS1, TARS3, CHRM3, GLOD4, N4BP1, GNGT1, CARD9, DHTKD1, STARD8, ITGB4, SCNM1, PTPRE, ZNF653, C22orf31, PRG4, HECTD3, LRIG1,
YTHDC1, TBC1D8, CCDC172, SLC4A10, PTPDC1, CETN2, LRP12, ANKRD30A, TMEM62, SLC5A8, MMP7, SPRY2, RDM1, BAG2, SIGIRR, PROM2, AVPR1A, DBNDD1, MORC2, KLHDC2, BDH2, ZFYVE9, FRMD3, UPK1B, DOCK10,
TLN2, VPREB1, ARL15, SNAI3, CSMD2, ACACB, NLRC5, LAMA5, MS4A13, G3BP2, AUNIP, LY75, EBLN2, OAZ3, MOXD1, KRT6A, C1QTNF12, KRT15, TOX, FBXO28, CPA4, NDUFA5, ARMS2, PKIB, FZD1,
VIPAS39, AEN, ALAS1, TTF1, GREM2, STX10, YME1L1, FZD7, ABI2, ABCC5, CLEC7A, NPNT, PC, CASTOR2, RMND5A, C11orf91, MFAP4, CEP85, LAMB4, CCDC190, MSRB1, TMEM14C, LYVE1, FASLG, CEP20,
GPR119, RSPH4A, ZNRD2, COL8A2, ADAMTS9, ATP7A, MEAF6, NCDN, ELOVL7, ANKRD29, DENND2A, SLC25A34, ARL14, PRICKLE1, GATA5, CEP112, BIRC6, COL23A1, FBXW5, RCOR2, TBXAS1, SMYD2, CCDC166, CYP1A2, FYN,
KRT78, RTP5, ALDH6A1, ZKSCAN8, B4GALNT3, SLCO1A2, GABARAP, C16orf54, H1-2, UNG, ADCYAP1R1, CCN4, ZNF280A, DSPP, SLC6A9, POLL, GLT1D1, NKX2-1, AK7, CISH, SATL1, DNAJB14, GPR157, HPSE, SRC,
RANBP3, ANAPC13, MAST2, KRABD2, ITPKB, MVP, POLR3D, NCOA2, TADA3, SPATA19, TNFRSF18, ABCC3, RAB23, KRTAP20-1, SNED1, ZNF208, CNNM2, ILRUN, IL1B, SLC2A3, MPV17L, SRSF4, RAP2B, NALCN, GRB7,
CWC27, ATP13A5, GGACT, PVR, MYF5, EFCAB14, AGTR1, LCE1B, STYXL2, RASSF3, LRP2BP, NDUFS7, CASZ1, ABHD14B, CLEC10A, HES2, PPCS, MAP1LC3C, C3AR1, TRIM44, DEPTOR, CCDC178, GPATCH3, SLC28A3, SP6,
PLEKHA3, CHI3L1, GNLY, RBAK, MYH1, SKI, GHITM, CMKLR2, KIF4B, KBTBD11, PCP4, SP1, IL12A, KRT1, NAP1L4, ISCA1, JMJD6, CST8, MTA2, NUCB1, ANKRD26, DPH7, STPG3, UBXN2B, RSPH9,
ELF1, ARHGAP44, KICS2, GALR3, POU2F2, MLLT3, BFSP2, CLIC3, IGIP, ADIG, KCND1, ABCC4, FBXL8, GCH1, USP49, RLF, MCUR1, PABPC1L, FAM133A, OPTC, RIC8B, RUSC2, REPIN1, ERLEC1, KAT6B,
PGAP4, FMNL3, CASC3, MRI1, RETN, PLIN2, SPMIP6, FUT5, GGN, FAM151A, ZNF638, LIX1L, HLA-G, PI4K2A, RTP2, SRRM2, CHRNA7, ATP1A4, NRN1L, METTL9, CHPF, TMEM87B, LARP4, IFIT1B, LRRC2,
CNR1, ZSWIM5, FGB, CCDC127, DRG1, CSF2, COL6A6

Gene set: MDAMB361
Link: https://depmap.org/portal/cell_line/ACH-000934
